# peroxisome fission

Organism: Aspergillus nidulans FGSC A4
Source: Gene Ontology annotations
Aspect: biological process
Evidence codes: IBA biological aspect of ancestor; IEA electronic annotation; ISO sequence orthology

The division of a mature peroxisome within a cell to form two or more separate peroxisome compartments.

Genes annotated directly (5):
- ANIA_05428 (PEX11 domain protein): involved in, IBA; IEA
- ANIA_08874 (dynamin-related GTPase DNM1): involved in, IBA; IEA
- ANIA_01921 (protein pexK): involved in, IBA; IEA | acts upstream of or within, ISO PMID:16978390
- ANIA_07256 (uncharacterized protein): involved in, IEA
- ANIA_04492 (proteasome regulatory particle lid subunit RPN11): involved in, IEA

Genes annotated directly: involved in, IBA (7):
- ANIA_01309 (uncharacterized protein)
- ANIA_01322 (putative dynamin family GTPase)
- ANIA_05327 (dynamin family protein)
- ANIA_08023 (dynamin-like GTPase VPS1)
- ANIA_10691 (putative dynamin GTPase)
- fis1
- mdv1 (protein mdv1)

Identifier: GO:0016559
Synonyms: peroxisome division; peroxisome proliferation
Parent terms: is a organelle fission; part of peroxisome organization
